Organism: Canis lupus familiaris
Source: Gene Ontology annotations
Aspect: biological process
Evidence codes: IEA electronic annotation; ISS sequence or structural similarity

Genes annotated directly (4):
- PTK2B (protein tyrosine kinase 2 beta): involved in, IEA
- GPR55 (G protein-coupled receptor 55): involved in, IEA
- ACP5 (acid phosphatase 5, tartrate resistant): involved in, IEA
- TPP1 (tripeptidyl peptidase 1): involved in, IEA; ISS PMID:14609438

GO term: bone resorption
The process in which specialized cells known as osteoclasts degrade the organic and inorganic portions of bone, and endocytose and transport the degradation products.
Identifier: GO:0045453
Parent terms: is a tissue homeostasis; part of bone remodeling
